inositol phosphate biosynthetic process (GO:0032958)
Danio rerio, FishEnrichr library GO Biological Process GeneRIF Predicted zscore

Set type: genes predicted for the term from their co-expression with genes already linked to it

Genes (73):
- gspt1l (G1 to S phase transition 1, like)
- ror2 (receptor tyrosine kinase-like orphan receptor 2)
- plxnb2a.1 (plexin b2a, tandem duplicate 1)
- cad (carbamoyl-phosphate synthetase 2, aspartate transcarbamylase, and dihydroorotase)
- yap1 (Yes1 associated transcriptional regulator)
- krt8 (keratin 8)
- ybx1 (Y box binding protein 1)
- arf1 (ARF GTPase 1)
- gpc4 (glypican 4)
- slc16a1b (solute carrier family 16 member 1b)
- dtl (denticleless E3 ubiquitin protein ligase adapter)
- ltbp3 (latent transforming growth factor beta binding protein 3)
- epcam (epithelial cell adhesion molecule)
- aspm (assembly factor for spindle microtubules)
- cemip2 (cell migration inducing hyaluronidase 2)
- esco2 (establishment of sister chromatid cohesion N-acetyltransferase 2)
- tjp3 (tight junction protein 3)
- racgap1 (Rac GTPase activating protein 1)
- uhrf1 (ubiquitin-like with PHD and ring finger domains 1)
- sass6 (SAS-6 centriolar assembly protein)
- ctcf (CCCTC-binding factor (zinc finger protein))
- ncaph (non-SMC condensin I complex, subunit H)
- cxadr (CXADR cell adhesion molecule)
- ctnna1 (catenin alpha 1)
- anln (anillin, actin binding protein)
- akap12b (A-kinase anchoring protein 12b)
- sox11b (SRY-box transcription factor 11b)
- dusp6 (dual specificity phosphatase 6)
- pard6gb (par-6 family cell polarity regulator gamma b)
- rab8a (RAB8A, member RAS oncogene family)
- pak4 (p21 protein (Cdc42/Rac)-activated kinase 4)
- cdh1 (cadherin 1, type 1, E-cadherin (epithelial))
- tpcn2 (two pore segment channel 2)
- ncapd2 (non-SMC condensin I complex, subunit D2)
- rarab (retinoic acid receptor, alpha b)
- itpr3 (inositol 1,4,5-trisphosphate receptor, type 3)
- tmprss4a (transmembrane serine protease 4a)
- prpf8 (pre-mRNA processing factor 8)
- rbpja (recombination signal binding protein for immunoglobulin kappa J region a)
- ctsba (cathepsin Ba)
- cd2ap (CD2 associated protein)
- myh9a (myosin, heavy chain 9a, non-muscle)
- sall4 (spalt-like transcription factor 4)
- snai1a (snail family zinc finger 1a)
- itga5 (integrin subunit alpha 5)
- ddx39ab (DExD-box helicase 39Ab)
- rac1a (Rac family small GTPase 1a)
- rock2a (rho-associated, coiled-coil containing protein kinase 2a)
- vangl2 (VANGL planar cell polarity protein 2)
- wls (Wnt ligand secretion mediator)
- llgl2 (LLGL scribble cell polarity complex component 2)
- cers2b (ceramide synthase 2b)
- sulf1 (sulfatase 1)
- tdgf1 (teratocarcinoma-derived growth factor 1)
- heatr1 (HEAT repeat containing 1)
- gna13b (G protein subunit alpha 13b)
- pou5f3 (POU domain, class 5, transcription factor 3)
- nucleolin (nucleolin multifunctional protein)
- ezh2 (enhancer of zeste 2 polycomb repressive complex 2 subunit)
- tnpo2a (transportin 2a)
- fermt2 (FERM domain containing kindlin 2)
- elavl1a (ELAV like RNA binding protein 1a)
- fbl (fibrillarin rRNA 2'-O-methyltransferase)
- cdt1 (chromatin licensing and DNA replication factor 1)
- ajuba (ajuba LIM protein)
- amotl2a (angiomotin like 2a)
- fgfr1a (fibroblast growth factor receptor 1a)
- hcfc1a (host cell factor C1a)
- grhl3 (grainyhead like transcription factor 3)
- grhl1 (grainyhead like transcription factor 1)
- akt2 (AKT serine/threonine kinase 2)
- dvl2 (dishevelled segment polarity protein 2)
- wee1 (WEE1 G2 checkpoint kinase)
